9+0 motile cilium
Macaca mulatta, Gene Ontology annotations

A motile cilium where the axoneme has a ring of nine outer microtubule doublets but no central microtubules (and is therefore called a 9+0 axoneme).

Identifier: GO:0097728
Synonyms: motile 9+0 cilium
Parent terms: is a motile cilium
Aspect: cellular component
Evidence codes: IEA electronic annotation

Genes annotated directly: located in, IEA (4):
- CFAP45 (cilia and flagella associated protein 45)
- DNAH5 (dynein axonemal heavy chain 5)
- ENKUR (enkurin, TRPC channel interacting protein)
- ODAD4 (outer dynein arm docking complex subunit 4)
